guanylyltransferase activity
Homo sapiens, Gene Ontology annotations

Catalysis of the transfer of a guanylyl group to an acceptor.

Identifier: GO:0070568
Parent terms: is a nucleotidyltransferase activity
Child terms with annotated genes: mannose-1-phosphate guanylyltransferase (GTP) activity (1); RNA guanylyltransferase activity (2); protein guanylyltransferase activity (2); fucose-1-phosphate guanylyltransferase activity (1); GDP-D-glucose phosphorylase activity (1)
Aspect: molecular function
Evidence codes: IMP mutant phenotype

Genes annotated directly (2):
- TENT4A (terminal nucleotidyltransferase 4A): enables, IMP PMID:30026317
- TENT4B (terminal nucleotidyltransferase 4B): enables, IMP PMID:30026317

Further genes annotated to more specific terms (7):
GMPPB RTCB FPGT THG1L GDPGP1 TSLIG1 RNGTT
